# TG(16:1(9Z)/24:1(15Z)/18:3(9Z,12Z,15Z))

Organism: Homo sapiens
Source: Harmonizome dataset HMDB Metabolites of Enzymes
Set type: metabolite
Association: protein-metabolite associations by manual literature curation
Measurement: association by literature curation

Genes (34):
APOA1, APOA4, APOA5, APOB, APOC3, APOE, CD36, CEL, CES1, CETP, CPT1A, CPT1B, CPT2, DGAT1, DGAT2, LIPA, LIPC, LIPE, LIPF, LIPG, LPL, MGLL, MOGAT1, MOGAT2, MOGAT3,
MTTP, P4HB, PLB1, PNLIP, PNLIPRP1, PNLIPRP2, PNPLA3, PNPLA4, SLC27A1

Link: http://www.hmdb.ca/metabolites/HMDB48736
